# MDAMB231 BREAST

Organism: Homo sapiens
Source: Enrichr library Cancer Cell Line Encyclopedia
Set type: genes highly expressed in a cancer cell line relative to other lines
Resource: https://portals.broadinstitute.org/ccle/home

Genes (34):
- TRIM61 (tripartite motif containing 61)
- FPR1 (formyl peptide receptor 1)
- CLIC6 (CLIC family member 6)
- NOX5 (NADPH oxidase 5)
- LOC100507506
- RPPH1 (ribonuclease P RNA component H1)
- COL13A1 (collagen type XIII alpha 1 chain)
- KLHL4 (kelch like family member 4)
- VSTM2L (V-set and transmembrane domain containing 2 like)
- CMKLR2 (chemerin chemokine-like receptor 2)
- ADGRF5 (adhesion G protein-coupled receptor F5)
- ESAM (endothelial cell adhesion molecule)
- FAM170B (family with sequence similarity 170 member B)
- PHYHD1 (phytanoyl-CoA dioxygenase domain containing 1)
- KRABD1 (KRAB domain containing 1)
- CCDC190 (coiled-coil domain containing 190)
- LOC100130938
- CLCN4 (Cl-/H+ antiporter 4)
- CST1 (cystatin SN)
- FOXP4 (forkhead box P4)
- C4BPB (complement component 4 binding protein beta)
- GGT5 (gamma-glutamyltransferase 5)
- CST4 (cystatin S)
- CST2 (cystatin SA)
- LOC285819 (uncharacterized LOC285819)
- LINC02873 (long independently transcribed non-coding RNA 2873)
- SERPIND1 (serpin family D member 1)
- MEA1 (male-enhanced antigen 1)
- CRTAM (cytotoxic and regulatory T cell molecule)
- ROBO4 (roundabout guidance receptor 4)
- CEP250 (centrosomal protein 250)
- C6orf52 (chromosome 6 open reading frame 52)
- IL1RAPL1 (interleukin 1 receptor accessory protein like 1)
- CCRL2 (C-C motif chemokine receptor like 2)
